Transcription factor: MEF2B (myocyte enhancer factor 2B)
Organism: Homo sapiens
Source: ChEA3 tissue library, retina
Content: genes co-expressed with the factor in samples of this tissue

Co-expressed genes (300):
EMD, SLC10A3, HDAC10, SYDE1, SIRT6, ABHD17A, JOSD2, CCDC61, ZNF579, INPPL1, HLA-C, TRIP6, YIPF2, STX4, TSPAN4, DGKQ, STRN4, SH3GL1, GFUS, KIAA2013, PPP6R1, SLC35A2, LMF2, BORCS8-MEF2B, SLC39A13,
GNB2, TRADD, SHKBP1, SLC25A39, FAM174C, PRKCSH, HOMER3, TP53I13, SCRN2, DNASE1L1, GIPC1, COASY, ARHGEF1, RFNG, PTPN1, SDF4, SLC52A2, UNC93B1, RER1, UNC45A, PIGQ, TMED9, SLC35C1, PIGT, CANT1,
RELA, P4HB, BCAR1, TMEM121, AGPAT2, POFUT2, BCAT2, RFXANK, RAB34, BCKDK, CCDC102A, PTTG1IP, MYDGF, RHBDF1, MPG, AKT1S1, B3GNT9, RPS6KA4, ARFGAP1, ANXA11, LRP10, PNKP, TRABD, RAB32, BRI3,
CENPB, ERCC2, LZTS2, SLC38A12, RNPEPL1, ZNF628, DDA1, AC112497.1, PLOD3, MBD3, MOGS, MAP2K3, GALK1, COMT, GGN, CMC4, CSNK1D, SLC38A10, YIF1B, MIEN1, POLDIP2, SIX5, DDOST, WIZ, TSSK6,
SIRT7, RAB5C, SLC2A4RG, FDX2, ARHGDIA, CHST14, SPATC1L, CDC42EP1, MBOAT7, TMUB1, RPLP1, RBM42, ICAM3, XKR8, DAP, NME4, TSPO, MVB12A, UROD, SURF4, CEBPB, SORBS3, SCAF1, ARPC4, DAPK3,
HLA-A, GFER, HSPB1, MAP1S, SCARF2, LMAN2, INO80E, STARD3, GNA11, NCLN, YKT6, MCIDAS, TM9SF1, MAPKAPK2, SLC33A2, SLC75A1, TMEM259, CD151, MGAT4B, CIB1, SLC35B2, MAFK, MAN2B1, RNF26, HSF1,
FZD2, MAP3K11, C11orf68, C1QTNF12, PKN1, ILK, ELOVL1, SF3A2, GMEB2, CERCAM, PLPPR2, PRR22, RGS3, MRPL12, PGAP6, TMEM161A, FLOT1, CPTP, TRAF7, HPS1, FPGS, TMEM256-PLSCR3, C11orf24, APEX2, ZNF837,
KIF1C, CTB-50L17.10, COPG1, TOR4A, RITA1, CAPN1, BCL2L12, TMCO4, RWDD2B, TST, HGS, IKBKG, VPS9D1, PPARD, SNAPC2, CA5BP1, MRPL4, TALDO1, SENP3, TMEM250, PPP4C, MAEA, DCAF15, STX10, CHPF2,
SLC12A4, CMTM7, SEC61A1, DECR2, CERS2, BAHD1, FBXL8, PHGDH, ANXA5, SH2B1, PSMD8, GALE, SEC13, TICAM1, GPC1, APRT, RAD23A, APMAP, ZNF205, AP5B1, TMEM115, GRN, MLF2, RAVER1, LSM10,
TMED1, BABAM1, MRPS12, BRMS1, MTX1, PTBP1, DCTD, BCAP31, WWC3, TBL3, RNF224, GPX8, SIGMAR1, SHISA4, MARVELD1, ZNF668, CD81, HGH1, FASTK, XYLT2, TMEM102, INF2, ADRM1, FAM234A, PPM1F,
VAMP3, MCU, CTU2, RPN1, LCAT, PCNX3, RAB5IF, UCN, GMPPB, NACC1, TNIP2, SERTAD3, ITGA7, NADK, YIF1A, PSMB8, ZNF512B, TNFRSF1A, SAMD10, MAFG, MAP2K2, SKIC2, CSK, ZGPAT, EPHB4,
DMPK, SLC39A7, COPE, PPIB, C1GALT1C1, PSMB10, GLIS2, MIF4GD, B9D2, ZNF524, DHX58, FBXW5, TMEM187, DGKZ, RGS19, QSOX1, SDSL, SLC35E4, ZYX, ADAT3, POLR2E, POLRMT, CTU1, ABHD16B, RFX1
